Phenotype: abnormal bladder urine volume
Species: Mus musculus
Database: Mouse Genome Informatics, Mammalian Phenotype annotations of single-gene genotypes
Description: any anomaly in the amount of space occupied by urine in the bladder
Identifier: MP:0011923
Parent terms: is a abnormal urinary bladder physiology

Genes whose perturbation gives this phenotype (4):
- Maz (MYC-associated zinc finger protein (purine-binding transcription factor)): Maz<em#Mhll>/Maz<+> PMID:29432158
- Slc3a1 (solute carrier family 3, member 1): Slc3a1<tm1Jat>/Slc3a1<tm1Jat> PMID:19484501
- Slc5a2 (solute carrier family 5 (sodium/glucose cotransporter), member 2): Slc5a2<tm1Lex>/Slc5a2<tm1Lex> PMID:23149623
- Actg2 (actin, gamma 2, smooth muscle, enteric): Actg2<em1Yiwan>/Actg2<+> PMID:36264152
